7-methylguanosine mRNA capping
Mus musculus, Gene Ontology annotations

The sequence of enzymatic reactions by which the mRNA 5' cap structure, an inverted 7-methylguanosine linked via a 5'-5' triphosphate bridge (m7G(5')ppp(5')X) to the first transcribed residue, is added to a nascent transcript. Additional methylation can occur on the ribose sugars of the first and second nucleotides adjacent to the m7G nRNA cap. These methylations are often referred to as N6,2'-O-dimethyladenosine (m6,2A) and N6,2'-O-dimethylguanosine (m6,2G), respectively.

Identifier: GO:0006370
Synonyms: 5' mRNA capping; 5'-end mRNA processing; mRNA capping
Parent terms: is a mRNA processing; is a 7-methylguanosine RNA capping
Aspect: biological process
Evidence codes: IBA biological aspect of ancestor; IDA direct assay; IEA electronic annotation; IMP mutant phenotype; ISO sequence orthology; ISS sequence or structural similarity

Genes annotated directly (6):
- Cmtr1 (cap methyltransferase 1): involved in, ISS; IBA; IEA; ISO
- Cmtr2 (cap methyltransferase 2): involved in, ISS; IBA; IEA; ISO
- Ncbp1 (nuclear cap binding protein subunit 1): involved in, ISS; IEA; ISO
- Ramac (RNA guanine-7 methyltransferase activating subunit): involved in, IMP PMID:38572449; ISS; IBA
- Rngtt (RNA guanylyltransferase and 5'-phosphatase): involved in, IDA PMID:9371772; IEA; ISS; IBA; 1 more
- Rnmt (RNA (guanine-7-) methyltransferase): acts upstream of or within, ISO | involved in, IMP PMID:38572449; IEA; ISS; IBA; 1 more
